Disease: prion disease
Species: Homo sapiens
Database: Rat Genome Database disease ontology annotations
Description: A brain disease that is characterized by brain damage resulting from the abnormal folding, clumping and accumulation of cellular proteins in the brain induced by prion proteins.
Identifier: DOID:649
Synonyms: Prion-Associated Disorders; prion disease pathway; prion diseases; Prion Induced Disorder; Prion-Induced Disorders; Prion Protein Disease
Parent terms: is a neurodegenerative disease; is a Central Nervous System Infections; is a brain disease
Child terms with annotated genes: fatal familial insomnia (3); Huntington's disease-like 1 (1); Creutzfeldt-Jakob disease (28); Gerstmann-Straussler-Scheinker syndrome (1); scrapie (17); kuru (1); Spongiform Encephalopathy with Neuropsychiatric Features (1)
Evidence codes: EXP inferred from experiment; IAGP association of genotype and phenotype; IMP mutant phenotype; ISO sequence orthology

Genes annotated directly (13):
- BAX (BCL2 associated X, apoptosis regulator): ISO PMID:15618403
- BCL3 (BCL3 transcription coactivator): severity, ISO PMID:17573907
- CEBPA (CCAAT enhancer binding protein alpha): ISO PMID:23392676
- CX3CL1 (C-X3-C motif chemokine ligand 1): ISO PMID:11870871
- CX3CR1 (C-X3-C motif chemokine receptor 1): ISO PMID:11870871
- NFKB1 (nuclear factor kappa B subunit 1): severity, ISO PMID:17573907
- NFKB2 (nuclear factor kappa B subunit 2): ISO PMID:17573907
- NOTCH1 (notch receptor 1): ISO PMID:15640354
- PLAU (plasminogen activator, urokinase): ISO PMID:19459212
- PLAUR (plasminogen activator, urokinase receptor): ISO PMID:19459212
- PPIA (peptidylprolyl isomerase A): exacerbates, ISO PMID:31181281
- PRNP (prion protein (Kanno blood group)): EXP from CTD PMID:11701772; IAGP from ClinVar; IAGP from ClinVar PMID:10050890; 5 more
- SOD1 (superoxide dismutase 1): disease progression, IMP PMID:18559949; ISO PMID:23349894

Further genes annotated to more specific terms (40):
ALDH1A1, ATF6, CASP3, CASP9, CCL5, CCR1, CPED1, CR2, CTSS, EIF2AK2, GALC, GUCY1B1, H4C4, HLA-DQB1, IL1A, JAK2, KLRC2, KRT73, MAPT, MIR146A, MSL3B, NEFH, NEFL, NEGR1, PDIA3,
PTGS1, PTGS2, S100B, SERPINA3, SLC6A4, SNCA, SNORA16B, SNORD3A, SPP1, SRD5A3, STAT1, STAT3, STX1A, TUBB2A, YWHAG
